Organism: Danio rerio
Source: Alliance of Genome Resources disease annotations
Evidence codes: IEA electronic annotation

Associated genes (1):
- blk (BLK proto-oncogene, Src family tyrosine kinase): implicated via orthology, IEA based on BLK (Hsa)

Disease: maturity-onset diabetes of the young type 11
A maturity-onset diabetes of the young that has material basis in heterozygous mutation in the BLK gene on chromosome 8p23-p22.
Identifier: DOID:0111109
Synonyms: BLK-related condition; MODY11
Parent terms: is a maturity-onset diabetes of the young
